RNA-directed RNA polymerase activity
Candida tropicalis MYA-3404, Gene Ontology annotations

Catalysis of the reaction: nucleoside triphosphate + RNA(n) = diphosphate + RNA(n+1); uses an RNA template, i.e. the catalysis of RNA-template-directed extension of the 3'-end of an RNA strand by one nucleotide at a time.

Identifier: GO:0003968
Synonyms: RdRP activity; RNA nucleotidyltransferase (RNA-directed) activity; RNA-dependent RNA polymerase activity; RNA-dependent RNA replicase activity; RNA-directed 5'-3' RNA polymerase activity
Parent terms: is a 5'-3' RNA polymerase activity
Aspect: molecular function
Evidence codes: IEA electronic annotation

Genes annotated directly (1):
- DCR1 (ribonuclease III): enables, IEA
